# guanylate cyclase activator activity

Organism: Homo sapiens
Source: Gene Ontology annotations
Aspect: molecular function
Evidence codes: IBA biological aspect of ancestor; IEA electronic annotation; IMP mutant phenotype; NAS non-traceable author statement

Binds to and increases the activity of guanylate cyclase.

Genes annotated directly (3):
- GUCA1A (guanylate cyclase activator 1A): enables, IMP PMID:30622141
- GUCA2A (guanylate cyclase activator 2A): enables, NAS PMID:8095028; IEA; IBA
- GUCA2B (guanylate cyclase activator 2B): enables, IEA; IBA

Further genes annotated to more specific terms (4):
GUCA1B, GUCA1C, NCS1, RCVRN

Identifier: GO:0030250
Parent terms: is a cyclase activator activity; is a guanylate cyclase regulator activity
Child terms with annotated genes: calcium sensitive guanylate cyclase activator activity (5)
